# distal arthrogryposis type 3

Organism: Caenorhabditis elegans
Source: Alliance of Genome Resources disease annotations
Evidence codes: IEA electronic annotation

A distal arthrogryposis characterized by distal arthrogryposis with short stature and cleft palate that has material basis in heterozygous mutation in the PIEZO2 gene on chromosome 18p11.22-p11.21.

Associated genes (1):
- pezo-1 (Piezo-type mechanosensitive ion channel component 1): implicated via orthology, IEA based on PIEZO2 (Hsa)

Identifier: DOID:0111607
Synonyms: camptodactyly, cleft palate, and clubfoot; camptodactyly-cleft palate-clubfoot syndrome; DA3; distal arthrogryposis multiplex congenita, type 2a; distal arthrogryposis multiplex congenita, type IIa; Gordon syndrome
Parent terms: is a distal arthrogryposis; is a autosomal dominant disease; is a clubfoot; is a cleft palate; is a Congenital Hand Deformities
